Organism: Mus musculus
Source: Alliance of Genome Resources disease annotations
Evidence codes: IEA electronic annotation

Associated genes (3):
- Ccr2 (C-C motif chemokine receptor 2): implicated via orthology, IEA based on CCR2 (Hsa)
- Il10 (interleukin 10): marker via orthology, IEA based on IL10 (Hsa)
- Tnf (tumor necrosis factor): implicated via orthology, IEA based on TNF (Hsa)

Disease: intermediate uveitis
Inflammation of the pars plana, ciliary body, and adjacent structures.
Identifier: DOID:12732
Synonyms: chronic cyclitis; peripheral uveoretinitis
Parent terms: is a uveitis
